Pathway: L-histidine degradation
Species: Homo sapiens
Database: Biocyc, Enrichment Map gene sets
Identifier: PWY-5030

Genes (5):
- AMDHD1 (amidohydrolase domain containing 1)
- FTCD (formimidoyltransferase cyclodeaminase)
- HAL (histidine ammonia-lyase)
- MTHFD1 (methylenetetrahydrofolate dehydrogenase, cyclohydrolase and formyltetrahydrofolate synthetase 1)
- UROC1 (urocanate hydratase 1)
